# Aceclofenac

Organism: Homo sapiens
Source: DSigDB
Evidence: PubChem bioassay activity

Targets (3):
- CFTR (CF transmembrane conductance regulator)
- CYP2C9 (cytochrome P450 family 2 subfamily C member 9): Potency 1.5849 uM
- PPARG (peroxisome proliferator activated receptor gamma): Ratio Potency (uM) 9.09931 uM
